Organism: Bos taurus
Source: Gene Ontology annotations
Aspect: biological process
Evidence codes: IEA electronic annotation; ISS sequence or structural similarity

Genes annotated directly (4):
- EDNRA (endothelin receptor type A): involved in, IEA
- GATA3 (GATA binding protein 3): involved in, ISS
- NTRK1 (neurotrophic receptor tyrosine kinase 1): involved in, IEA
- PHOX2B (paired like homeobox 2B): involved in, IEA

Further genes annotated to more specific terms (4):
INSM1, CTNNB1, ASCL1, NRP2

GO term: sympathetic nervous system development
The process whose specific outcome is the progression of the sympathetic nervous system over time, from its formation to the mature structure. The sympathetic nervous system is one of the two divisions of the vertebrate autonomic nervous system (the other being the parasympathetic nervous system). The sympathetic preganglionic neurons have their cell bodies in the thoracic and lumbar regions of the spinal cord and connect to the paravertebral chain of sympathetic ganglia. Innervate heart and blood vessels, sweat glands, viscera and the adrenal medulla. Most sympathetic neurons, but not all, use noradrenaline as a post-ganglionic neurotransmitter.
Identifier: GO:0048485
Parent terms: is a system development; is a animal gross anatomical part developmental process; part of autonomic nervous system development
Child terms with annotated genes: sympathetic ganglion development (5)
